Gene set: MP_ATRIAL_FIBRILLATION
Species: Mus musculus
Database: MSigDB 2026.2.Mm, Mammalian Phenotype Ontology
Description: asynchronous contraction or quivering of individual cardiac muscle fibers in the atria
Exact source: MP:0008543

Members (10):
Fkbp1b, Rbm20, Pitx2, Ryr2, Nup155, Cacna1d, Pln, Ace, Scn5a, Des
